GOBP_POSITIVE_REGULATION_OF_PROSTAGLANDIN_BIOSYNTHETIC_PROCESS
Homo sapiens, MSigDB 2026.2.Hs, GO biological process

positive regulation of prostaglandin biosynthetic process

Exact source: GO:0031394

Members (9):
AVP AVPR1A CD74 EDN1 EDN2 IL1B PLA2G3 PLAA PTGS2
